vitamin B6 metabolic process
Schizosaccharomyces pombe, Gene Ontology annotations

The chemical reactions and pathways involving any of the vitamin B6 compounds: pyridoxal, pyridoxamine and pyridoxine and the active form, pyridoxal phosphate.

Identifier: GO:0042816
Synonyms: vitamin B6 metabolism
Parent terms: is a vitamin metabolic process; is a pyridine-containing compound metabolic process
Child terms with annotated genes: pyridoxine metabolic process (3); pyridoxal metabolic process (2); pyridoxamine metabolic process (1); vitamin B6 biosynthetic process (7); vitamin B6 catabolic process (1); pyridoxal 5'-phosphate metabolic process (5)
Aspect: biological process
Evidence codes: IBA biological aspect of ancestor; IEA electronic annotation

Genes annotated directly (4):
- pdx3 (pyridoxamine 5'-phosphate oxidase): involved in, IEA
- SPOM_SPAC6F6.11C (pyridoxine-pyridoxal-pyridoxamine kinase): involved in, IEA
- SPOM_SPAC644.09 (pyridoxal phosphate homeostasis protein): involved in, IBA
- SPOM_SPCC18.10 (pyridoxine-pyridoxal-pyridoxamine kinase): involved in, IEA

Further genes annotated to more specific terms (4):
- akr7 (pyridoxal reductase)
- snz1 (pyridoxal 5'-phosphate synthase (glutamine hydrolyzing))
- sno1 (glutamine aminotransferase subunit)
- plr1 (pyridoxal reductase Plr1)
